hydroxyacylglutathione hydrolase activity
Xenopus laevis, Gene Ontology annotations

Catalysis of the reaction: an S-(2-hydroxyacyl)glutathione + H2O = a 2-hydroxy carboxylate + glutathione + H+.

Identifier: GO:0004416
Parent terms: is a thiolester hydrolase activity
Aspect: molecular function
Evidence codes: IEA electronic annotation

Genes annotated directly: enables, IEA (5):
hagh.S, pnkd.S, pnkd.L, hagh.L, haghl.S
